STX4 (Homo sapiens): relations recorded in MSigDB transcription factor motif sets

STX4 has its expression controlled by CREB1; ELK1; IL10; MEIS1; MYOD1; REL; RELA; SP1; SREBF1; TCF3; TGIF1.